# NS-1 cells were treated for 2 and 4 hours with PACAP and the genes up regulated were analyzed using microarray.

Organism: Homo sapiens
Source: Enrichr library Enrichr Users Contributed Lists 2020
Set type: gene lists contributed by users
Resource: https://maayanlab.cloud/Enrichr

Genes (253):
RHOB, VGF, FDPS, CEBPB, ABCA1, USP12, MAPKAPK2, OLFML3, EFNB2, USP2, TSHZ2, SPRY4, INAFM2, CCDC92, UCN2, HERC4, SOX4, HOMER1, CGA, MAP2K3, POR, CDC14A, EBF3, PLK2, NR6A1,
SMTN, NRIP1, FOS, ARL4D, CTU2, HSD17B7, PTGES, GPAT3, PSPC1, CNN1, LDLR, LMO1, SLC25A25, IGSF3, IER2, VWA5A, MFAP3L, CUL2, CHST11, SRXN1, BAHD1, RRAS2, ENTPD7, SRRD, MIR450A1,
DTX3L, OGFRL1, AZIN1, CBX8, BTG2, ZNHIT6, TREX1, MEF2D, SYT4, CENPL, SURF4, PGM3, SLC7A11, TUBB2A, MGAT1, P2RY13, PRRG4, NR4A1, SERTAD1, HSPB8, MMD, RNF139, PDE4D, CITED2, FAM167A,
SLC41A2, ZFAND4, GAREM1, METRNL, B4GALT1, TSLP, MIR362, PTRH1, ANKRD34B, CBX2, SKIL, SLC9A2, SLC10A3, MIR29A, SRRM4, ICA1, PFDN4, BDKRB2, MSMO1, GAS1, MIR450B, HBEGF, DUSP4, CDR2L, CHST14,
PTP4A1, GPR50, MEIS1, ZDBF2, CWC25, BTBD10, RBPMS, CISH, RHOF, DAPK1, KBTBD8, CBARP, NABP1, MIR501, PARP9, DUSP2, SIK3, ATXN7, PHLDA1, P2RY12, JADE1, MIR532, MIR218-1, KATNBL1, FOSL1,
PLK3, EMD, CPEB4, FOSL2, UBE2J1, TXNDC5, ELL2, BAMBI, GADD45G, MAGI3, ELOVL6, PDE10A, AMMECR1, CSRP1, CCDC6, NFKB1, KLF4, TMEM167A, SMIM3, SQLE, LAMA5, AGL, ISL1, DBT, LRRC3,
SIPA1L2, UBR4, ITPKC, ARL5B, JUNB, SLIT2, ZC3H12C, SPAG4, RNF19B, PMVK, DCLK1, NETO2, DUSP1, GMPPB, HMGCR, IER3, TANC2, KCTD14, RGS2, SGMS2, FGF7, MCAM, ANKRD34C, TCAF1, MOB1B,
CBX4, ITGA1, IRF6, RAB7B, EID3, SIRT1, FOSB, CNKSR3, MAT2A, PKP2, PLAT, IL6, FAM171A1, STC1, IFRD1, MPZL3, COQ10B, FGF21, DYRK3, RBM12, CPEB2, PFKFB4, PVR, PRKCI, BTBD9,
TMEM120B, PAG1, STAT3, RNFT1, CLCN2, PRUNE2, TMEM8B, NYAP2, EHD4, GPR22, STARD4, B3GNT2, EGR1, FRRS1, SIK1, VMA21, CITED1, CLK1, FHDC1, ERRFI1, MIDN, CLSTN3, CHRNB2, DLGAP2, HPS4,
A4GALT, PI16, SATB2, CSRNP1, TMEM198, CREM, SLC25A35, TLE3, RNF122, ZFP64, IPPK, MIA3, SPDL1, TIPARP, NR4A3, HMGCS1, STK40, EAF1, ZCCHC12, SPATA2L, SYT7, SH3GL2, CLN8, UBE3D, PLXNB1,
PHOX2A, ZCCHC18, CDC42EP3
